microRNA set: Sox21
Species: Mus musculus
Database: miEAA, miRTarBase mature

microRNAs (1):
mmu-miR-1198-5p
